Organism: Caenorhabditis elegans
Source: Gene Ontology annotations
Aspect: biological process
Evidence codes: IBA biological aspect of ancestor

Genes annotated directly (3):
- pat-4 (Integrin-linked protein kinase homolog pat-4): involved in, IBA
- pat-6 (Paralyzed arrest at two-fold protein 6): involved in, IBA
- lam-1 (Laminin subunit beta-1): involved in, IBA

GO term: substrate adhesion-dependent cell spreading
The morphogenetic process that results in flattening of a cell as a consequence of its adhesion to a substrate.
Identifier: GO:0034446
Synonyms: cell spreading during cell substrate adhesion; substrate adhesion dependent cell spreading
Parent terms: is a cell-substrate adhesion
